Organism: Homo sapiens
Source: miEAA, miRPathDB GO Biological process mature

microRNAs (1):
- hsa-miR-324-3p

microRNA set: ureter smooth muscle cell differentiation
